Organism: Drosophila melanogaster
Source: FlyBase gene groups

Members (8):
Oatp33Ea, Oatp74D, Oatp58Db, Oatp58Dc, Oatp26F, Oatp33Eb, Oatp30B, Oatp58Da

Gene group: Slc21 family of organic anion transporting polypeptides (OATP)
Identifier: FBgg0000518
Parent terms: subgroup of Transmembrane carrier proteins (SLC)
